Organism: Nakaseomyces glabratus CBS 138
Source: Gene Ontology annotations
Aspect: biological process
Evidence codes: IEA electronic annotation

Genes annotated directly (1):
- STE6 (ATP-binding cassette a-factor transporter STE6): acts upstream of or within, IEA

GO term: peptide pheromone export by transmembrane transport
The directed movement of a peptide pheromone across a membrane and out of a cell.
Identifier: GO:0090539
Synonyms: peptide pheromone export by membrane transport
Parent terms: is a peptide pheromone export; is a export across plasma membrane
